Organism: Mus musculus (genes given as human orthologs)
Source: Harmonizome dataset MPO Gene-Phenotype Associations
Set type: phenotype
Association: gene-phenotype associations from phenotyping studies of knockout mice
Measurement: association by various assays depending on phenotype

Genes (20):
- PPARA (peroxisome proliferator activated receptor alpha)
- PPP1R13L (protein phosphatase 1 regulatory subunit 13 like)
- SPTA1 (spectrin alpha, erythrocytic 1)
- SGCD (sarcoglycan delta)
- SOD2 (superoxide dismutase 2)
- TGFB1 (transforming growth factor beta 1)
- SLC2A4 (solute carrier family 2 member 4)
- SGCG (sarcoglycan gamma)
- MED30 (mediator complex subunit 30)
- NPR1 (natriuretic peptide receptor 1)
- SOD1 (superoxide dismutase 1)
- DMD (dystrophin)
- IGHMBP2 (immunoglobulin mu DNA binding protein 2)
- MYH6 (myosin heavy chain 6)
- XBP1 (X-box binding protein 1)
- MRTFA (myocardin related transcription factor A)
- DES (desmin)
- LMNA (lamin A/C)
- HMOX1 (heme oxygenase 1)
- SGCB (sarcoglycan beta)

Set: myocardial necrosis
Link: http://www.informatics.jax.org/searches/Phat.cgi?id=MP:0006085
